Organism: Mus musculus
Source: miEAA, GO Annotations indirect mature

microRNAs (628):
mmu-let-7a-5p, mmu-let-7b-5p, mmu-let-7c-5p, mmu-let-7d-5p, mmu-let-7e-5p, mmu-let-7f-5p, mmu-let-7g-5p, mmu-let-7i-5p, mmu-miR-100-5p, mmu-miR-101a-3p, mmu-miR-101b-3p, mmu-miR-101c, mmu-miR-103-3p, mmu-miR-105, mmu-miR-106a-5p, mmu-miR-106b-5p, mmu-miR-107-3p, mmu-miR-10a-3p, mmu-miR-10a-5p, mmu-miR-10b-5p, mmu-miR-1187, mmu-miR-1190, mmu-miR-1191a, mmu-miR-1192, mmu-miR-1194,
mmu-miR-1195, mmu-miR-1197-3p, mmu-miR-1198-5p, mmu-miR-1199-5p, mmu-miR-122-5p, mmu-miR-124-3p, mmu-miR-124-5p, mmu-miR-1249-3p, mmu-miR-1251-5p, mmu-miR-1258-5p, mmu-miR-125a-3p, mmu-miR-125a-5p, mmu-miR-125b-1-3p, mmu-miR-125b-2-3p, mmu-miR-125b-5p, mmu-miR-1264-3p, mmu-miR-126a-3p, mmu-miR-126a-5p, mmu-miR-128-3p, mmu-miR-129-1-3p, mmu-miR-129-2-3p, mmu-miR-129-5p, mmu-miR-130a-3p, mmu-miR-130b-3p, mmu-miR-132-3p,
mmu-miR-133a-3p, mmu-miR-133a-5p, mmu-miR-133b-3p, mmu-miR-134-5p, mmu-miR-135a-2-3p, mmu-miR-135a-5p, mmu-miR-136-5p, mmu-miR-137-3p, mmu-miR-138-5p, mmu-miR-139-3p, mmu-miR-139-5p, mmu-miR-140-3p, mmu-miR-140-5p, mmu-miR-141-3p, mmu-miR-142a-3p, mmu-miR-142a-5p, mmu-miR-143-3p, mmu-miR-143-5p, mmu-miR-144-3p, mmu-miR-145a-5p, mmu-miR-145b, mmu-miR-146a-3p, mmu-miR-146a-5p, mmu-miR-146b-5p, mmu-miR-148a-3p,
mmu-miR-148b-3p, mmu-miR-149-5p, mmu-miR-150-5p, mmu-miR-151-5p, mmu-miR-152-3p, mmu-miR-153-3p, mmu-miR-155-3p, mmu-miR-155-5p, mmu-miR-15a-5p, mmu-miR-15b-5p, mmu-miR-16-5p, mmu-miR-17-3p, mmu-miR-17-5p, mmu-miR-181a-5p, mmu-miR-181b-5p, mmu-miR-181c-3p, mmu-miR-181c-5p, mmu-miR-181d-5p, mmu-miR-182-5p, mmu-miR-183-5p, mmu-miR-1839-5p, mmu-miR-1843a-3p, mmu-miR-1843b-5p, mmu-miR-185-5p, mmu-miR-186-5p,
mmu-miR-188-3p, mmu-miR-188-5p, mmu-miR-1892, mmu-miR-1894-3p, mmu-miR-1894-5p, mmu-miR-1896, mmu-miR-1897-3p, mmu-miR-1897-5p, mmu-miR-18a-5p, mmu-miR-18b-5p, mmu-miR-1903, mmu-miR-1905, mmu-miR-1906, mmu-miR-1907, mmu-miR-190a-5p, mmu-miR-1912-3p, mmu-miR-192-5p, mmu-miR-1927, mmu-miR-1928, mmu-miR-1929-5p, mmu-miR-1930-5p, mmu-miR-1931, mmu-miR-1933-3p, mmu-miR-1936, mmu-miR-194-5p,
mmu-miR-1941-3p, mmu-miR-1942, mmu-miR-1943-5p, mmu-miR-1946a, mmu-miR-1948-3p, mmu-miR-1949, mmu-miR-1950, mmu-miR-1952, mmu-miR-1953, mmu-miR-1954, mmu-miR-1955-3p, mmu-miR-1955-5p, mmu-miR-1956, mmu-miR-1958, mmu-miR-195a-5p, mmu-miR-1960, mmu-miR-1961, mmu-miR-1962, mmu-miR-1964-5p, mmu-miR-1967, mmu-miR-1968-5p, mmu-miR-1969, mmu-miR-196a-5p, mmu-miR-1970, mmu-miR-1971,
mmu-miR-1981-5p, mmu-miR-1983, mmu-miR-199a-3p, mmu-miR-199a-5p, mmu-miR-199b-3p, mmu-miR-19a-3p, mmu-miR-19b-3p, mmu-miR-1a-3p, mmu-miR-1b-5p, mmu-miR-200a-3p, mmu-miR-200b-3p, mmu-miR-200c-3p, mmu-miR-201-5p, mmu-miR-202-3p, mmu-miR-202-5p, mmu-miR-203-3p, mmu-miR-203-5p, mmu-miR-204-5p, mmu-miR-205-5p, mmu-miR-206-3p, mmu-miR-207, mmu-miR-208a-3p, mmu-miR-208a-5p, mmu-miR-208b-3p, mmu-miR-20a-5p,
mmu-miR-20b-5p, mmu-miR-210-3p, mmu-miR-211-5p, mmu-miR-212-3p, mmu-miR-212-5p, mmu-miR-214-3p, mmu-miR-215-5p, mmu-miR-216a-5p, mmu-miR-216b-5p, mmu-miR-217-5p, mmu-miR-218-5p, mmu-miR-219a-5p, mmu-miR-21a-5p, mmu-miR-22-3p, mmu-miR-221-3p, mmu-miR-222-3p, mmu-miR-223-3p, mmu-miR-224-5p, mmu-miR-23a-3p, mmu-miR-23b-3p, mmu-miR-23b-5p, mmu-miR-24-1-5p, mmu-miR-24-2-5p, mmu-miR-24-3p, mmu-miR-25-3p,
mmu-miR-26a-5p, mmu-miR-26b-5p, mmu-miR-27a-3p, mmu-miR-27a-5p, mmu-miR-27b-3p, mmu-miR-2861, mmu-miR-28b, mmu-miR-28c, mmu-miR-290a-3p, mmu-miR-290a-5p, mmu-miR-291a-3p, mmu-miR-291a-5p, mmu-miR-291b-3p, mmu-miR-291b-5p, mmu-miR-292a-3p, mmu-miR-292a-5p, mmu-miR-294-3p, mmu-miR-294-5p, mmu-miR-295-3p, mmu-miR-295-5p, mmu-miR-296-3p, mmu-miR-296-5p, mmu-miR-297a-5p, mmu-miR-297b-3p, mmu-miR-297b-5p,
mmu-miR-297c-5p, mmu-miR-298-5p, mmu-miR-29a-3p, mmu-miR-29b-1-5p, mmu-miR-29b-2-5p, mmu-miR-29b-3p, mmu-miR-29c-3p, mmu-miR-300-3p, mmu-miR-301a-3p, mmu-miR-301b-3p, mmu-miR-302a-3p, mmu-miR-302b-3p, mmu-miR-302d-3p, mmu-miR-3057-3p, mmu-miR-3057-5p, mmu-miR-3058-5p, mmu-miR-3059-5p, mmu-miR-3060-3p, mmu-miR-3061-3p, mmu-miR-3061-5p, mmu-miR-3062-5p, mmu-miR-3064-3p, mmu-miR-3064-5p, mmu-miR-3065-5p, mmu-miR-3066-5p,
mmu-miR-3067-5p, mmu-miR-3068-5p, mmu-miR-3069-3p, mmu-miR-3069-5p, mmu-miR-3070-2-3p, mmu-miR-3070-3p, mmu-miR-3071-5p, mmu-miR-3072-3p, mmu-miR-3073a-3p, mmu-miR-3073a-5p, mmu-miR-3074-1-3p, mmu-miR-3074-5p, mmu-miR-3075-5p, mmu-miR-3076-3p, mmu-miR-3077-3p, mmu-miR-3078-5p, mmu-miR-3079-5p, mmu-miR-3080-3p, mmu-miR-3081-3p, mmu-miR-3082-3p, mmu-miR-3082-5p, mmu-miR-3083-5p, mmu-miR-3084-3p, mmu-miR-3085-3p, mmu-miR-3086-3p,
mmu-miR-3087-3p, mmu-miR-3088-3p, mmu-miR-3089-5p, mmu-miR-3090-3p, mmu-miR-3090-5p, mmu-miR-3091-5p, mmu-miR-3092-3p, mmu-miR-3093-3p, mmu-miR-3093-5p, mmu-miR-3094-5p, mmu-miR-3095-3p, mmu-miR-3095-5p, mmu-miR-3097-3p, mmu-miR-3097-5p, mmu-miR-3098-5p, mmu-miR-3099-3p, mmu-miR-30a-5p, mmu-miR-30b-5p, mmu-miR-30c-5p, mmu-miR-30d-5p, mmu-miR-30e-5p, mmu-miR-31-5p, mmu-miR-3100-3p, mmu-miR-3100-5p, mmu-miR-3101-5p,
mmu-miR-3102-3p, mmu-miR-3102-5p, mmu-miR-3106-5p, mmu-miR-3108-5p, mmu-miR-3109-3p, mmu-miR-3110-5p, mmu-miR-320-3p, mmu-miR-322-5p, mmu-miR-323-3p, mmu-miR-323-5p, mmu-miR-324-3p, mmu-miR-324-5p, mmu-miR-325-3p, mmu-miR-326-3p, mmu-miR-327, mmu-miR-329-3p, mmu-miR-33-5p, mmu-miR-330-5p, mmu-miR-331-5p, mmu-miR-335-3p, mmu-miR-335-5p, mmu-miR-337-3p, mmu-miR-338-3p, mmu-miR-338-5p, mmu-miR-339-5p,
mmu-miR-340-5p, mmu-miR-342-3p, mmu-miR-342-5p, mmu-miR-343, mmu-miR-344-3p, mmu-miR-344b-3p, mmu-miR-344c-3p, mmu-miR-344d-3p, mmu-miR-344e-3p, mmu-miR-344f-3p, mmu-miR-344f-5p, mmu-miR-344g-3p, mmu-miR-345-5p, mmu-miR-346-3p, mmu-miR-346-5p, mmu-miR-3470a, mmu-miR-3470b, mmu-miR-3473a, mmu-miR-3473b, mmu-miR-3473c, mmu-miR-3473d, mmu-miR-3474, mmu-miR-3475-3p, mmu-miR-34a-3p, mmu-miR-34a-5p,
mmu-miR-34b-3p, mmu-miR-34b-5p, mmu-miR-34c-5p, mmu-miR-350-3p, mmu-miR-351-5p, mmu-miR-3572-3p, mmu-miR-361-5p, mmu-miR-3618-3p, mmu-miR-362-3p, mmu-miR-362-5p, mmu-miR-363-3p, mmu-miR-363-5p, mmu-miR-369-3p, mmu-miR-369-5p, mmu-miR-370-3p, mmu-miR-374b-5p, mmu-miR-374c-5p, mmu-miR-375-3p, mmu-miR-376b-3p, mmu-miR-376c-3p, mmu-miR-377-3p, mmu-miR-378a-3p, mmu-miR-378b, mmu-miR-380-3p, mmu-miR-381-3p,
mmu-miR-384-3p, mmu-miR-384-5p, mmu-miR-3961, mmu-miR-3963, mmu-miR-3964, mmu-miR-3965, mmu-miR-3968, mmu-miR-3969, mmu-miR-3970, mmu-miR-3971, mmu-miR-409-3p, mmu-miR-410-3p, mmu-miR-410-5p, mmu-miR-412-3p, mmu-miR-421-3p, mmu-miR-425-5p, mmu-miR-429-3p, mmu-miR-431-5p, mmu-miR-433-3p, mmu-miR-434-3p, mmu-miR-448-3p, mmu-miR-448-5p, mmu-miR-449a-5p, mmu-miR-449b, mmu-miR-449c-5p,
mmu-miR-450b-3p, mmu-miR-450b-5p, mmu-miR-451a, mmu-miR-452-3p, mmu-miR-452-5p, mmu-miR-453, mmu-miR-455-3p, mmu-miR-463-5p, mmu-miR-465a-3p, mmu-miR-465a-5p, mmu-miR-465b-3p, mmu-miR-465b-5p, mmu-miR-465c-3p, mmu-miR-465c-5p, mmu-miR-466a-3p, mmu-miR-466a-5p, mmu-miR-466b-3p, mmu-miR-466b-5p, mmu-miR-466c-3p, mmu-miR-466c-5p, mmu-miR-466d-3p, mmu-miR-466d-5p, mmu-miR-466e-3p, mmu-miR-466e-5p, mmu-miR-466f,
mmu-miR-466f-3p, mmu-miR-466f-5p, mmu-miR-466g, mmu-miR-466h-3p, mmu-miR-466h-5p, mmu-miR-466i-3p, mmu-miR-466i-5p, mmu-miR-466j, mmu-miR-466k, mmu-miR-466l-3p, mmu-miR-466l-5p, mmu-miR-466m-3p, mmu-miR-466m-5p, mmu-miR-466n-3p, mmu-miR-466n-5p, mmu-miR-466o-3p, mmu-miR-466o-5p, mmu-miR-466p-3p, mmu-miR-466p-5p, mmu-miR-466q, mmu-miR-467a-5p, mmu-miR-467b-5p, mmu-miR-467e-5p, mmu-miR-467f, mmu-miR-467g,
mmu-miR-467h, mmu-miR-470-5p, mmu-miR-471-3p, mmu-miR-471-5p, mmu-miR-484, mmu-miR-485-5p, mmu-miR-486a-5p, mmu-miR-487b-3p, mmu-miR-488-3p, mmu-miR-489-3p, mmu-miR-490-3p, mmu-miR-490-5p, mmu-miR-491-5p, mmu-miR-493-3p, mmu-miR-494-3p, mmu-miR-495-3p, mmu-miR-497a-5p, mmu-miR-497b, mmu-miR-499-5p, mmu-miR-500-3p, mmu-miR-501-3p, mmu-miR-501-5p, mmu-miR-503-5p, mmu-miR-504-5p, mmu-miR-5046,
mmu-miR-509-5p, mmu-miR-5098, mmu-miR-5101, mmu-miR-5107-5p, mmu-miR-511-3p, mmu-miR-511-5p, mmu-miR-5110, mmu-miR-5112, mmu-miR-5113, mmu-miR-5114, mmu-miR-5119, mmu-miR-5120, mmu-miR-5124a, mmu-miR-5125, mmu-miR-5126, mmu-miR-5127, mmu-miR-5129-5p, mmu-miR-5130, mmu-miR-5132-5p, mmu-miR-5133, mmu-miR-5135, mmu-miR-532-5p, mmu-miR-539-3p, mmu-miR-539-5p, mmu-miR-540-3p,
mmu-miR-541-5p, mmu-miR-542-3p, mmu-miR-543-3p, mmu-miR-544-3p, mmu-miR-544-5p, mmu-miR-546, mmu-miR-547-3p, mmu-miR-5626-3p, mmu-miR-568, mmu-miR-574-5p, mmu-miR-582-3p, mmu-miR-582-5p, mmu-miR-590-3p, mmu-miR-590-5p, mmu-miR-592-5p, mmu-miR-598-3p, mmu-miR-599, mmu-miR-615-3p, mmu-miR-615-5p, mmu-miR-6365, mmu-miR-653-5p, mmu-miR-654-3p, mmu-miR-654-5p, mmu-miR-664-3p, mmu-miR-665-3p,
mmu-miR-666-5p, mmu-miR-668-3p, mmu-miR-669a-3-3p, mmu-miR-669a-3p, mmu-miR-669b-5p, mmu-miR-669c-3p, mmu-miR-669d-5p, mmu-miR-669e-3p, mmu-miR-669e-5p, mmu-miR-669f-3p, mmu-miR-669g, mmu-miR-669h-3p, mmu-miR-669h-5p, mmu-miR-669i, mmu-miR-669j, mmu-miR-669k-3p, mmu-miR-669m-3p, mmu-miR-669m-5p, mmu-miR-669n, mmu-miR-669o-3p, mmu-miR-671-3p, mmu-miR-672-3p, mmu-miR-672-5p, mmu-miR-673-3p, mmu-miR-673-5p,
mmu-miR-674-5p, mmu-miR-675-3p, mmu-miR-677-5p, mmu-miR-679-3p, mmu-miR-680, mmu-miR-681, mmu-miR-684, mmu-miR-686, mmu-miR-687, mmu-miR-690, mmu-miR-6901-3p, mmu-miR-691, mmu-miR-692, mmu-miR-6927-3p, mmu-miR-693-3p, mmu-miR-694, mmu-miR-6940-3p, mmu-miR-6945-3p, mmu-miR-695, mmu-miR-6951-5p, mmu-miR-696, mmu-miR-698-3p, mmu-miR-6998-3p, mmu-miR-7013-3p, mmu-miR-7018-5p,
mmu-miR-7025-5p, mmu-miR-7026-5p, mmu-miR-703, mmu-miR-7035-3p, mmu-miR-704, mmu-miR-7042-3p, mmu-miR-705, mmu-miR-706, mmu-miR-7073-3p, mmu-miR-709, mmu-miR-712-5p, mmu-miR-717, mmu-miR-721, mmu-miR-7217-5p, mmu-miR-7220-5p, mmu-miR-7233-3p, mmu-miR-741-3p, mmu-miR-742-3p, mmu-miR-743a-3p, mmu-miR-743b-3p, mmu-miR-743b-5p, mmu-miR-7578, mmu-miR-758-3p, mmu-miR-759, mmu-miR-760-3p,
mmu-miR-760-5p, mmu-miR-764-3p, mmu-miR-7648-5p, mmu-miR-7685-5p, mmu-miR-7a-5p, mmu-miR-7b-5p, mmu-miR-802-5p, mmu-miR-804, mmu-miR-873a-5p, mmu-miR-875-3p, mmu-miR-875-5p, mmu-miR-876-5p, mmu-miR-877-5p, mmu-miR-879-5p, mmu-miR-880-3p, mmu-miR-881-3p, mmu-miR-882, mmu-miR-883a-3p, mmu-miR-883a-5p, mmu-miR-883b-3p, mmu-miR-9-5p, mmu-miR-92a-2-5p, mmu-miR-92a-3p, mmu-miR-93-5p, mmu-miR-96-5p,
mmu-miR-98-5p, mmu-miR-99a-5p, mmu-miR-99b-5p

microRNA set: positive regulation of transcription by RNA polymerase II (GO:0045944)
